Organism: Caenorhabditis elegans
Source: WormEnrichr library RNAi Phenotypes WormBase 2018
Set type: genes associated with a phenotype

Genes (127):
- snu-66 (SNU66/SART1 family protein)
- gon-1 (A disintegrin and metalloproteinase with thrombospondin motifs gon-1;Peptidase M12B domain-containing protein)
- rbm-22 (Pre-mRNA-splicing factor RBM22)
- smo-1 (Small ubiquitin-related modifier)
- ruvb-2 (RuvB-like 2)
- sys-1 (Beta-catenin homolog sys-1)
- nos-2 (Nanos-type domain-containing protein)
- rpb-7 (DNA-directed RNA polymerase II subunit RPB7)
- lin-29 (C2H2-type domain-containing protein;Zinc finger transcription factor lin-29)
- sec-11 (Signal peptidase complex catalytic subunit SEC11)
- prp-9 (Matrin-type domain-containing protein)
- tba-4 (Tubulin alpha chain)
- mig-38 (Abnormal cell migration protein 38)
- hsp-1 (Heat shock protein hsp-1)
- nhr-61 (Nuclear hormone receptor family member nhr-61;Nuclear receptor)
- kle-2 (Condensin-2 complex subunit kle-2)
- B0280.17 (K Homology domain-containing protein)
- rps-29 (Small ribosomal subunit protein uS14)
- pop-1 (Protein pop-1)
- let-716 (rRNA biogenesis protein RRP5)
- ify-1 (Securin-like protein)
- ZC434.4 (Ribosomal RNA-processing protein 7 homolog)
- tbb-1 (Tubulin beta chain)
- hda-1 (Histone deacetylase 1)
- cdc-25.2 (M-phase inducer phosphatase;M-phase inducer phosphatase cdc-25.2)
- let-92 (Serine/threonine-protein phosphatase 2A catalytic subunit)
- Y60A3A.21 (Conserved secreted protein)
- gpr-2 (G-protein regulator 2)
- hmg-3 (FACT complex subunit ssrp1-B)
- exos-4.1 (Putative exosome complex component RRP41)
- knl-2 (Kinetochore null protein 2)
- lam-2 (Laminin-like protein lam-2)
- gei-4 (BZIP domain-containing protein)
- F30A10.9 (PIN domain-containing protein)
- rps-28 (Small ribosomal subunit protein eS28)
- nog-1 (Nucleolar GTP-binding protein 1)
- prkl-1 (LIM zinc-binding domain-containing protein)
- hmg-4 (FACT complex subunit SSRP1-A)
- cyl-1 (Cyclin L homolog cyl-1)
- F20D6.11 (Rieske domain-containing protein)
- icd-2 (Nascent polypeptide-associated complex subunit alpha)
- unc-60 (Actin-depolymerizing factor 2)
- aat-4 (Amino acid transporter)
- mtr-4 (mRNA transport homolog 4)
- tin-9.2 (Mitochondrial import inner membrane translocase subunit Tim10B)
- cpsf-4 (Cleavage and polyadenylation specificity factor subunit 4)
- fkh-6 (Forkhead transcription factor fkh-6)
- ggtb-1 (putative geranylgeranyl transferase type-2 subunit beta)
- gbf-1 (Golgi-specific brefeldin A-resistance guanine nucleotide exchange factor 1 homolog)
- let-526 (ARID domain-containing protein)
- ben-1 (Tubulin beta chain)
- him-4 (EGF-like domain-containing protein;Ig-like domain-containing protein)
- cyd-1 (G1/S-specific cyclin-D)
- uaf-1 (Splicing factor U2AF 65 kDa subunit)
- rbmx-2 (RRM domain-containing protein)
- zen-4 (Kinesin-like protein)
- rpn-6.1 (putative 26S proteasome regulatory subunit rpn-6.1)
- rpn-7 (26S proteasome non-ATPase regulatory subunit 6)
- cbp-3 (histone acetyltransferase)
- F10E9.5 (uncharacterized protein)
- nhr-67 (Nuclear hormone receptor family member nhr-67)
- hlh-3 (Helix-loop-helix protein 3)
- F19B6.1 (Phosphoribosyltransferase domain-containing protein;Uridine kinase)
- tbb-2 (Tubulin beta-2 chain)
- rho-1 (Ras-like GTP-binding protein rhoA)
- tba-1 (Tubulin alpha chain)
- aex-5 (Endoprotease aex-5)
- smc-3 (Structural maintenance of chromosomes protein 3)
- him-14 (MutS protein homolog him-14)
- cyb-3 (G2/mitotic-specific cyclin-B3)
- snap-1 (Alpha-soluble NSF attachment protein;C2H2-type domain-containing protein)
- orc-1 (Origin recognition complex subunit 1)
- bar-1 (Beta-catenin/armadillo-related protein 1)
- epi-1 (Laminin-like protein epi-1)
- spd-2 (Spindle-defective protein 2)
- cdk-1 (Cyclin-dependent kinase 1)
- Y39G10AR.9 (WD_REPEATS_REGION domain-containing protein)
- cpsf-1 (Cleavage/polyadenylation specificity factor A subunit C-terminal domain-containing protein;putative cleavage and polyadenylation specificity factor subunit 1)
- unc-112 (Protein unc-112)
- cbp-2 (histone acetyltransferase)
- Y54E10A.10 (Ribosome production factor 2 homolog)
- cct-1 (T-complex protein 1 subunit alpha)
- elac-2 (Zinc phosphodiesterase ELAC protein 2 homolog;ribonuclease Z)
- mec-12 (Detyrosinated tubulin alpha-3 chain)
- egl-5 (Homeobox protein egl-5)
- Y69H2.17 (CUB domain-containing protein)
- npp-9 (Nuclear Pore complex Protein)
- pha-4 (Defective pharyngeal development protein 4)
- pold-2 (putative DNA polymerase delta small subunit)
- zipt-7.1 (Zinc transporter zipt-7.1)
- dut-1 (dUTP diphosphatase)
- tpxl-1 (TPX2 domain-containing protein)
- K09C8.2 (uncharacterized protein)
- rpa-1 (putative replication factor A 73 kDa subunit)
- air-2 (Aurora/IPL1-related protein kinase 2)
- hsp-3 (Heat shock 70 kDa protein C)
- T07C4.3 (ANK_REP_REGION domain-containing protein)
- syf-1 (Pre-mRNA-splicing factor SYF1)
- mog-4 (putative pre-mRNA-splicing factor ATP-dependent RNA helicase mog-4)
- ZK899.2 (DUF7802 domain-containing protein)
- tln-1 (FERM domain-containing protein;I/LWEQ domain-containing protein;Talin central domain-containing protein)
- maph-1.1 (Microtubule-associated protein homolog maph-1.1)
- W03F8.4 (EKC/KEOPS complex subunit TPRKB)
- mcm-3 (DNA replication licensing factor MCM3)
- rps-21 (Small ribosomal subunit protein eS21)
- sas-5 (Spindle assembly abnormal protein 5)
- lnkn-1 (Protein linkin)
- pxf-1 (Rap guanine nucleotide exchange factor;Rap guanine nucleotide exchange factor 2)
- mfap-1 (Microfibrillar-associated protein 1)
- F10E9.4 (uncharacterized protein)
- tlk-1 (Protein kinase domain-containing protein;Serine/threonine-protein kinase tousled-like 1)
- icp-1 (Inner centromere protein ARK-binding domain-containing protein)
- gpr-1 (G-protein regulator 1)
- mlt-2 (ANK_REP_REGION domain-containing protein)
- spp-1 (Saposin B-type domain-containing protein)
- rap-1 (Ras-related protein Rap-1)
- unc-73 (CRAL-TRIO domain-containing protein;DH domain-containing protein;Rho guanine nucleotide exchange factor 26;Triple functional domain protein)
- mig-6 (Papilin)
- ruvb-1 (RuvB-like 1)
- baf-1 (Barrier-to-autointegration factor 1)
- stn-1 (Syntrophin-1)
- hcp-6 (Condensin-2 complex subunit hcp-6)
- klf-3 (Kruppel-like factor 3)
- cbp-1 (Protein cbp-1)
- hlh-12 (Helix-loop-helix protein hlh-12)
- him-1 (Structural maintenance of chromosomes protein 1)
- tba-2 (Tubulin alpha-2 chain)

Set: male gonad development variant WBPhenotype:0001675
